# psii associated light-harvesting complex ii

Organism: Homo sapiens
Source: Harmonizome dataset COMPARTMENTS Text-mining Protein Localization Evidence Scores
Set type: cellular component
Association: protein-cellular component associations from automated text-mining of biomedical literature
Measurement: association by text-mining

Protein-pigment complex associated with photosystem II. (Gene Ontology, GO_0009517)

Genes (43):
CYP26A1, SPX, BFSP2, TGM1, CARS1, MGAM, HOXC6, CACNB4, NVL, NPDC1, TXN, PGAP3, EFS, RNH1, PLOD1, AIP, GPR152, RBBP9, ARPP21, ATP5PF, OVGP1, CFAP410, SRI, YJU2B, CA1,
ATP5PO, NADK, CGA, YME1L1, LHB, CHL1, DECR1, CDSN, ACKR5, GLDC, NBPF10, SAMHD1, CDIPT, UQCRFS1, FEN1, DNAH8, SERPINB6, FES
